Organism: Homo sapiens
Source: Harmonizome dataset HPO Gene-Disease Associations
Set type: phenotype
Association: gene-phenotype associations by mapping disease genes to disease phenotypes
Measurement: association by data aggregation

Genes (9):
- FOXF1 (forkhead box F1)
- GABRD (gamma-aminobutyric acid type A receptor subunit delta)
- KCNAB2 (potassium voltage-gated channel subfamily A regulatory beta subunit 2)
- MYCN (MYCN proto-oncogene, bHLH transcription factor)
- PRDM16 (PR/SET domain 16)
- RARB (retinoic acid receptor beta)
- RECQL4 (RecQ like helicase 4)
- SKI (SKI proto-oncogene)
- STRA6 (signaling receptor and transporter of retinol STRA6)

Gene list: annular pancreas
A congenital anomaly in which the pancreas completely (or sometimes incompletely) encircles the second portion of duodenum and occasionally obstructs the more proximal duodenum. (Human Phenotype Ontology, HP_0001734)
Link: http://compbio.charite.de/hpoweb/showterm?id=HP:0001734
